# KEGG_MEDICUS_REFERENCE_N_GLYCAN_PRECURSOR_BIOSYNTHESIS_FARNESY_PP_TO_P_DOL

Organism: Homo sapiens
Source: MSigDB 2026.2.Hs, KEGG MEDICUS pathways

Pathway Definition from KEGG: F-PP -- (DHDDS+NUS1) >> DHRSX >> SRD5A3 >> DOLK -> P-Dol. N-Glycan precursor biosynthesis, farnesy-PP to P-Dol. Pathway ID: N00675. Pathway type: Reference. Pathway class: nt06015 N-Glycan biosynthesis.

Members (5):
DHDDS, DHRSX, DOLK, NUS1, SRD5A3

Exact source: N00675
